Organism: Candidozyma auris
Source: Gene Ontology annotations
Aspect: molecular function
Evidence codes: IEA electronic annotation

Genes annotated directly: enables, IEA (15):
CJI97_005293, CJI97_004958, B9J08_000262, CJI97_003848, B9J08_001254, B9J08_004494, B9J08_001183, CJI97_002271, B9J08_000804, CJI97_000263, B9J08_003776, B9J08_002080, CJI97_000805, CJI97_005607, CJI97_001423

Further genes annotated to more specific terms (114):
B9J08_000003, B9J08_000170, B9J08_000473, B9J08_000501, B9J08_000591, B9J08_000867, B9J08_000969, B9J08_001005, B9J08_001150, B9J08_001162, B9J08_001185, B9J08_001351, B9J08_001360, B9J08_001677, B9J08_001774, B9J08_001784, B9J08_002108, B9J08_002173, B9J08_002199, B9J08_002464, B9J08_002491, B9J08_002699, B9J08_002759, B9J08_002789, B9J08_002836,
B9J08_002901, B9J08_002950, B9J08_002974, B9J08_003002, B9J08_003040, B9J08_003122, B9J08_003138, B9J08_003146, B9J08_003300, B9J08_003341, B9J08_003657, B9J08_003664, B9J08_003747, B9J08_004012, B9J08_004266, B9J08_004448, B9J08_004753, B9J08_004933, B9J08_005285, B9J08_005395, B9J08_005509, B9J08_005522, CJI97_000010, CJI97_000025, CJI97_000027,
CJI97_000145, CJI97_000148, CJI97_000177, CJI97_000259, CJI97_000339, CJI97_000435, CJI97_000678, CJI97_000855, CJI97_000885, CJI97_000988, CJI97_001025, CJI97_001026, CJI97_001244, CJI97_001356, CJI97_001421, CJI97_001444, CJI97_001458, CJI97_001518, CJI97_001608, CJI97_001729, CJI97_001889, CJI97_002035, CJI97_002072, CJI97_002073, CJI97_002339,
CJI97_002435, CJI97_002445, CJI97_002517, CJI97_002554, CJI97_002642, CJI97_002692, CJI97_002751, CJI97_002820, CJI97_002879, CJI97_002891, CJI97_002911, CJI97_003027, CJI97_003076, CJI97_003198, CJI97_003210, CJI97_003218, CJI97_003375, CJI97_003416, CJI97_003582, CJI97_003591, CJI97_003732, CJI97_003739, CJI97_003821, CJI97_004011, CJI97_004018,
CJI97_004329, CJI97_004336, CJI97_004407, CJI97_004686, CJI97_004699, CJI97_004806, CJI97_004859, CJI97_005017, CJI97_005303, CJI97_005369, CJI97_005432, CJI97_005478, CJI97_005587, CJI97_005591

GO term: monoatomic cation transmembrane transporter activity
Enables the transfer of cation from one side of a membrane to the other.
Identifier: GO:0008324
Synonyms: transmembrane cation transporter activity
Parent terms: is a monoatomic ion transmembrane transporter activity
Child terms with annotated genes: monoatomic cation channel activity (11); proton transmembrane transporter activity (62); solute:monoatomic cation symporter activity (6); ATPase-coupled monoatomic cation transmembrane transporter activity (36); metal ion transmembrane transporter activity (38)
